# COBLL1

Organism: Homo sapiens
Source: Harmonizome dataset Pathway Commons Protein-Protein Interactions
Set type: interacting protein
Association: protein-protein associations from low-throughput or high-throughput protein-protein interaction data
Measurement: association by data aggregation

cordon-bleu WH2 repeat protein-like 1.  (NCBI Entrez Gene Database, 22837)

Genes (433):
A1CF, ACACA, ACLY, ACTN4, ADD1, ADD3, AGR2, AIMP1, AIMP2, AKT1, ALYREF, ANXA1, ANXA2, AP1B1, AP2A2, AP2B1, API5, ARHGEF10L, ASF1A, ASPH, ATIC, ATP1A1, ATP1B3, AUH, AURKB,
BCLAF1, BPNT1, BUD23, BYSL, C19orf53, CAMK2G, CAND1, CAPRIN1, CAPZB, CD44, CD63, CD9, CDC42, CDC5L, CDCP1, CHCHD1, CLTA, CLTC, CPSF1, CPSF2, CPSF6, CPSF7, CSDE1, CST4, CSTA,
CTNNA1, CTNND1, DARS1, DAZAP1, DBR1, DDX1, DDX17, DDX18, DDX21, DDX3X, DDX3Y, DDX42, DDX5, DDX54, DDX6, DECR1, DHX15, DHX9, DIS3, DKC1, DNAJC9, DNM2, DPY30, DRG1, DSTN,
DTYMK, DUS3L, EFTUD2, EHD1, EHHADH, EIF2S1, EIF2S2, EIF2S3, EIF3A, EIF3F, EIF3M, EIF4B, EIF4G1, EIF4H, ELAVL1, EMG1, EML4, ENO1, EPB41L1, EPB41L2, EPCAM, EPRS1, ERI1, EWSR1, EXOSC4,
EXOSC6, EZR, FASTKD2, FBL, FCHO2, FEN1, FLNA, FLNB, FLNC, FN1, FUBP1, FUS, FXR1, G3BP1, G3BP2, GAR1, GEMIN5, GET3, GPA33, GTF2B, GTF2E2, GTF2I, GUF1, H1-0, H1-4,
H2AC12, H2AC13, H2AC14, H2AC19, H2AC20, H2AC25, H2AC4, H2AC6, H2AC7, H2AJ, H3-3A, H4C6, HDLBP, HEXIM1, HEXIM2, HKDC1, HLA-A, HMGB1, HMGB2, HMGB3, HNRNPA0, HNRNPA1, HNRNPA2B1, HNRNPA3, HNRNPAB,
HNRNPD, HNRNPDL, HNRNPF, HNRNPH1, HNRNPH3, HNRNPK, HNRNPL, HNRNPLL, HNRNPR, HNRNPU, HSPA1B, HSPA5, HSPA8, HSPA9, IGF2BP1, IGF2BP2, IGF2BP3, IK, ILF2, ILF3, IQGAP1, IRS4, ITGA2, ITGA3, ITGA6,
ITGAV, ITGB1, ITGB4, ITGB5, IWS1, KARS1, KHDRBS1, KHSRP, KPNB1, KRAS, LAD1, LAMP1, LDHA, LIG3, LPCAT2, LRPPRC, LRRC59, LSM1, LSM14A, LSM14B, LSM2, LSM3, LSM6, LSM7, LUC7L,
LUC7L2, LYZ, MAP4, MAPRE1, MARCKS, MARCKSL1, MARS1, MCAM, MCCC2, MCM3, MCM5, MICU1, MIF, MOGS, MPHOSPH10, MSH2, MSH6, MSN, MTREX, MUC13, MYL12A, MYL6, MYL6B, MYO1A, NAA38,
NELFB, NFATC2IP, NMT1, NOA1, NOB1, NOLC1, NONO, NOP9, NPLOC4, NPM1, NRDC, NSUN2, NUCLEOLIN, NUDT21, NXF1, PABPN1, PACSIN1, PARP1, PBXIP1, PCBP1, PCBP2, PCCB, PDCD10, PDF, PECR,
PEG10, PEG3, PES1, PHACTR4, PIP, PITPNB, PLCB3, PLEC, PLK1, POLD1, POLR1C, POLR2E, POLR2H, POLR3A, POLRMT, POP5, PPP1CA, PRKDC, PRPF19, PRPF31, PRRC2A, PSPC1, PTBP1, PTGES2, PTTG1IP,
PUF60, PUS7, QARS, RAB12, RAB14, RAB15, RAB1A, RAB5C, RAB6A, RAB7A, RAC1, RAC2, RARS1, RBM12, RBM14, RBM15, RBM19, RBM27, RBM39, RBM42, RBMX, RDX, RECQL, RFC1, RFC4,
RHOB, RILPL1, RNMT, RPL17, RPL22, RPL23, RPL23A, RPL24, RPL26, RPL26L1, RPL3, RPL31, RPL35, RPL36A, RPL38, RPL5, RPL8, RPP30, RPS10, RPS11, RPS12, RPS13, RPS14, RPS15A, RPS17,
RPS18, RPS2, RPS23, RPS24, RPS25, RPS26, RPS27, RPS28, RPS29, RPS3, RPS3A, RPS4X, RPS4Y2, RPS6, RPS7, RPS8, RRAS, RRP12, RSL1D1, RSU1, RTCB, RTRAF, SART1, SDAD1, SDCBP,
SERBP1, SF3A3, SF3B1, SF3B3, SFPQ, SGPL1, SLC1A5, SLC25A11, SLC2A1, SLC2A14, SLC2A3, SLC7A1, SLIRP, SMARCC1, SMU1, SND1, SNRNP200, SNRPA1, SNRPB2, SNRPD1, SNRPD2, SNRPD3, SPATS2L, SPIRE1, SPTAN1,
SPTBN1, SPTBN2, SREK1, SRP14, SRP9, SRRT, SRSF11, SRSF2, SRSF3, SRSF5, SRSF6, SRSF7, SSB, STRAP, SUB1, SUPT5H, SYNCRIP, SYNGR2, TAF15, TBL2, TFAM, TFPI, TFRC, THRAP3, TIA1,
TMEM214, TOMM34, TOMM70, TRA2B, TRIM25, TRIM28, TRMT112, TRMT6, TRMT61A, TSLIG2, TSLIG3A, TSLIG3B, TUBB, U2AF1, U2AF2, UBAP2L, UBQLN2, UNG, USP10, USP39, USP7, WASHC4, WNK1, WNK2, WNK3,
XRCC5, XRCC6, XRN2, YTHDF2, ZC3H15, ZC3H4, ZNF787, ZRANB2

Link: http://www.ncbi.nlm.nih.gov/gene/22837
